hereditary spastic paraplegia 77
Saccharomyces cerevisiae S288C, Alliance of Genome Resources disease annotations

A hereditary spastic paraplegia that has material basis in mutation in the FARS2 gene on chromosome 6p25.

Identifier: DOID:0110822
Synonyms: autosomal recessive spastic paraplegia 77; SPG77
Parent terms: is a autosomal recessive disease; is a hereditary spastic paraplegia
Evidence codes: IEA electronic annotation

Associated genes (1):
- MSF1 (phenylalanine--tRNA ligase): implicated via orthology, IEA based on FARS2 (Hsa), PheRS-m (Dme)
